Structure: ureteral smooth muscle layer outer circular muscle
Species: Mus musculus
Database: Alliance of Genome Resources curated wild-type expression
Identifier: EMAPA:29635
Parent terms: part of ureteral smooth muscle layer
Aspect: anatomical structure

Genes expressed here (1):
- Acta2 (actin alpha 2, smooth muscle, aorta): (TS28, immunohistochemistry) PMID:25968320
